microRNA set: receptor catabolic process (GO:0032801)
Species: Rattus norvegicus
Database: miEAA, GO Annotations indirect mature

microRNAs (2):
rno-miR-30a-5p, rno-miR-503-5p
